Relations of Homo sapiens ACAD10 in curated interaction databases, through Pathway Commons

ACAD10 interacts with ACAA2 (BioGRID) [PMID 33961781]; ACSM5 (BioGRID) [PMID 33961781]; ADCK1 (BioGRID) [PMID 36736316]; AIFM1 (IntAct/BioGRID) [PMID 28514442, 33961781]; AK4 (BioGRID) [PMID 33961781]; APLNR (IntAct/BioGRID) [PMID 28514442, 33961781]; APP (BioGRID) [PMID 21832049]; AQP3 (BioGRID) [PMID 33961781]; ARGLU1 (IntAct) [PMID 30698747]; BPNT1 (IntAct/BioGRID) [PMID 28514442, 33961781]; BSG (IntAct/BioGRID) [PMID 26186194, 28514442, 33961781]; CASP1 (BioGRID) [PMID 35831314]; CD3D (BioGRID) [PMID 33961781]; CLEC11A (BioGRID) [PMID 33961781]; CLPP (BioGRID) [PMID 31056398]; COLEC10 (BioGRID) [PMID 33961781]; CTBS (BioGRID) [PMID 35831314]; CX3CL1 (BioGRID) [PMID 33961781]; CXCR4 (BioGRID) [PMID 33961781]; EFNB1 (BioGRID) [PMID 33961781]; ETFBKMT (BioGRID) [PMID 33961781]; ETNK1 (BioGRID) [PMID 26344197]; F12 (BioGRID) [PMID 33961781]; FAHD1 (BioGRID) [PMID 33961781]; FFAR1 (BioGRID) [PMID 33961781].
ACAD10 interacts with FLNA (BioGRID) [PMID 26344197]; GARS1 (BioGRID) [PMID 26344197]; GCGR (BioGRID) [PMID 33961781]; GML (BioGRID) [PMID 33961781]; GPR182 (BioGRID) [PMID 33961781]; GPR45 (BioGRID) [PMID 33961781]; HCST (BioGRID) [PMID 33961781]; HLA-C (BioGRID) [PMID 33961781]; HNRNPC (IntAct/BioGRID) [PMID 30021884]; HS2ST1 (BioGRID) [PMID 33961781]; HYAL1 (BioGRID) [PMID 33961781]; IGHM (BioGRID) [PMID 33961781]; IL12RB1 (BioGRID) [PMID 33961781]; IL13RA2 (BioGRID) [PMID 33961781]; JAK1 (BioGRID) [PMID 36736316]; KLK5 (BioGRID) [PMID 33961781]; KLRC1 (BioGRID) [PMID 33961781]; KLRC2 (BioGRID) [PMID 33961781]; KLRD1 (BioGRID) [PMID 33961781]; LAMP2 (BioGRID) [PMID 33961781]; LPAR4 (IntAct/BioGRID) [PMID 28514442, 33961781]; MAGEA8 (BioGRID) [PMID 33961781]; MALSU1 (BioGRID) [PMID 33961781]; MAS1 (IntAct/BioGRID) [PMID 28514442, 33961781]; MFSD4A (BioGRID) [PMID 33961781].
ACAD10 interacts with MLNR (BioGRID) [PMID 33961781]; MRPS17 (BioGRID) [PMID 33961781]; MRPS24 (BioGRID) [PMID 33961781]; NAAA (BioGRID) [PMID 33961781]; NBR1 (BioGRID) [PMID 36184612]; NDUFA10 (IntAct/BioGRID) [PMID 26186194, 28514442, 33961781]; NDUFS7 (BioGRID) [PMID 33961781]; NIPSNAP3A (BioGRID) [PMID 33961781]; NPTN (BioGRID) [PMID 33961781]; NPY2R (IntAct/BioGRID) [PMID 28514442, 33961781]; NTRK3 (IntAct/BioGRID) [PMID 28514442, 33961781]; OPRL1 (BioGRID) [PMID 33961781]; OSTM1 (BioGRID) [PMID 33961781]; OXSR1 (BioGRID) [PMID 26344197]; P2RY10 (BioGRID) [PMID 33961781]; P2RY8 (IntAct/BioGRID) [PMID 26186194, 28514442, 33961781]; PARP1 (BioGRID) [PMID 35013556]; PCDHA12 (IntAct/BioGRID) [PMID 28514442, 33961781]; PEX5 (BioGRID) [PMID 36184612]; PLS1 (BioGRID) [PMID 26344197]; PRNP (BioGRID) [PMID 36543142]; PRSS50 (BioGRID) [PMID 33961781]; PTCH1 (BioGRID) [PMID 33961781]; PTH1R (IntAct/BioGRID) [PMID 26186194, 28514442]; PTH2R (BioGRID) [PMID 33961781].
ACAD10 interacts with QRSL1 (BioGRID) [PMID 33961781]; RAMP2 (BioGRID) [PMID 33961781]; RASL10B (BioGRID) [PMID 33961781]; SLC22A9 (BioGRID) [PMID 33961781]; SLC25A10 (BioGRID) [PMID 33961781]; SLC2A12 (IntAct/BioGRID) [PMID 28514442, 33961781]; SLC31A1 (BioGRID) [PMID 33961781]; SQSTM1 (BioGRID) [PMID 36184612]; TAFAZZIN (BioGRID) [PMID 33961781]; TIMM10 (BioGRID) [PMID 33961781]; TIPRL (BioGRID) [PMID 26344197]; TMEM108 (IntAct/BioGRID) [PMID 28514442, 33961781]; TMEM25 (BioGRID) [PMID 33961781]; TMPRSS5 (BioGRID) [PMID 33961781]; TNFSF8 (BioGRID) [PMID 33961781]; TP53 (BioGRID) [PMID 32807901]; TRIM43 (BioGRID) [PMID 33961781]; TRIM67 (BioGRID) [PMID 36215168]; TRMU (BioGRID) [PMID 33961781]; UQCRFS1 (BioGRID) [PMID 33961781]; YARS2 (BioGRID) [PMID 33961781]; YBEY (IntAct/BioGRID) [PMID 28514442, 33961781].